Organism: Homo sapiens
Source: miEAA, NPInter mature

microRNAs (19):
- hsa-miR-149-3p
- hsa-miR-151a-3p
- hsa-miR-151b
- hsa-miR-155-3p
- hsa-miR-200b-5p
- hsa-miR-200c-3p
- hsa-miR-212-5p
- hsa-miR-28-3p
- hsa-miR-3139
- hsa-miR-324-3p
- hsa-miR-362-5p
- hsa-miR-382-5p
- hsa-miR-429
- hsa-miR-500b-5p
- hsa-miR-501-3p
- hsa-miR-502-5p
- hsa-miR-665
- hsa-miR-708-3p
- hsa-miR-744-3p

microRNA set: CEP89
